Organism: Homo sapiens
Source: DisGeNET, all sources
Class: Disease or Syndrome

Score 0.3 or more (5):
CLN3 TPP1 CLN6 PPT1 ATP13A2

Score 0.1 to 0.3 (7):
CLN5, CTSD, CLN8, MFSD8, CLCN3, CLCN6, BTN1A1

Score below 0.1, mostly text-mined (40):
ATP5MC1, ERG, GAD2, NUCLEOLIN, ACTB, ATP5F1E, HP, SULT1A1, SULT1A3, TRIP10, HOOK1, SULT1A4, CLN9, POTEF, SLX1A-SULT1A3, ACLY, ACP2, AFP, APP, BCL2, CAPN3, CASP1, CASR, CSTB, FXN,
GAD1, AGFG1, IL1B, LAMP2, NPPA, PKD1, MAPK3, SMN2, SPN, TG, LAP, EPM2A, YIF1A, KCNIP3, CAPN8

Disease: Juvenile Neuronal Ceroid Lipofuscinosis
UMLS: C0751383
